Compound: YS-035 hydrochloride
Species: Homo sapiens
Database: Probes & Drugs

Targets (7):
- BLM (BLM RecQ like helicase): biochemical pActivity 8.8
- CHRM1 (cholinergic receptor muscarinic 1): biochemical pActivity 4.8
- CYP1A2 (cytochrome P450 family 1 subfamily A member 2): biochemical pActivity 4.5
- CYP2D6 (cytochrome P450 family 2 subfamily D member 6 (gene/pseudogene)): biochemical pActivity 4.7
- CYP3A4 (cytochrome P450 family 3 subfamily A member 4): biochemical pActivity 4.9
- NFO: biochemical pActivity 6.9
- PMP22 (peripheral myelin protein 22): biochemical pActivity 6.12
